Gene list: methyltransferase activity (GO:0008168)
Species: Caenorhabditis elegans
Database: WormEnrichr library GO Molecular Function GeneRIF Predicted zscore
Set type: genes predicted for the term from their co-expression with genes already linked to it

Genes (173):
adr-1, ani-1, apc-1, ari-1.2, asd-1, aspm-1, athp-2, attf-2, B0205.1, bmk-1, bra-1, brc-1, brf-1, bub-3, bud-31, C02B10.4, C35E7.5, C36B1.14, C47E8.4, capg-1, capg-2, ccep-97, cdc-5L, cdk-1, cdk-4,
cdl-1, cec-5, ced-4, ced-9, ceh-83, cfp-1, chdp-1, cic-1, citk-1, citk-2, cyb-1, cyk-4, D1046.18, dcr-1, dnj-23, dpff-1, dpl-1, dscc-1, dsh-2, edc-4, EEED8.15, efl-1, ergo-1, erh-2, F10E9.3,
F12F6.1, F13A7.14, F36D3.1, F54D5.5, fcd-2, flh-1, flh-3, fzy-1, gfl-1, gon-4, grp-1, ham-3, hasp-1, hcf-1, hcp-6, hda-3, hel-1, hlh-2, hrpf-2, hsr-9, htz-1, icp-1, isw-1, ivph-3, jhdm-1,
K04G7.1, K05C4.7, kbp-2, kle-2, knl-1, lag-1, leo-1, lep-2, let-418, let-49, lex-1, lin-35, lin-37, lin-53, lin-54, lin-65, lsd-1, M02D8.3, mcm-10, mcm-3, mcm-4, mcm-7, mdf-2, mei-1, mes-3,
mig-14, mis-12, mrg-1, mys-1, ndc-80, npp-10, npp-18, npp-8, nrd-1, nrde-3, nyn-2, orc-4, panl-3, pap-1, pbrm-1, pcmd-1, pcn-1, pen-2, phf-15, pig-1, pola-1, pold-2, pqe-1, pri-1, R09F10.3,
rad-54.L2, rfc-3, rif-1.1, rnh-2, rpa-2, rsp-2, rsp-6, rtfo-1, scc-1, sdc-1, set-10, set-21, set-24, set-25, sftb-1, skp-1, sms-2, sna-2, snfc-5, snpc-4, spdl-1, spr-5, sur-6, swan-1, swsn-2.2,
swsn-4, swsn-6, swsn-7, swsn-9, syf-3, T04H1.5, T05H10.4, T07F10.3, T07F8.4, tam-1, tba-1, teg-4, top-1, top-2, tost-1, ttb-1, ubr-5, ung-1, wdr-5.1, xpo-1, Y37E11AL.3, zen-4, ztf-8
